ZNF25 (zinc finger protein 25)
Homo sapiens, ChIP-Atlas target genes

Method: ChIP-seq peaks within 1 kb of the transcription start site, averaged over public experiments; at most 1,000 genes are listed

Genes ranked by mean peak score (1000):
NPAS4, XKR7, IQSEC3, CELSR3, HTR5A, L1CAM, MTRNR2L2, RAB37, GLRA1, INSM2, CPLX2, MTRNR2L8, EPHA10, RANBP3, BARHL1, MAPK8IP2, CHGB, SNAP25, SST, LHFPL5, HES3, VWC2L, CDIP1, HPCA, KDM3A,
GDAP1L1, SLC39A3, GRM1, NPPB, SLC12A5, SLC7A6OS, PRMT7, H4C12, SCGN, VGF, SPOP, RBM28, PTPRN, ANK1, ABCC6, PMVK, CHGA, OGDHL, STX16, EVI5, KATNA1, SVOP, ODC1, ZFYVE27, AATF,
PCNA, STMN3, LEMD3, PDE1C, ACTL6B, KCNH6, CCDC92B, NOC3L, CHRM4, HS3ST2, CYB5R4, PMS2, AIMP2, NRSN1, IKZF3, DNAJC6, HEMK2, RFC1, HDAC2, CENPA, TMEM181, HES6, SCFD1, TINF2, GPR6,
TMEM242, EPM2A, SCAMP5, E2F6, UNC80, UBE2Q1, AIP, DTD2, CCNL1, PRKDC, MCM4, FANCL, MRPL44, NEURL2, CTSA, PAQR4, DDX1, IPO4, GJA10, NDUFAF5, ESF1, CPQ, MARCHF4, PTPRS, H4C11,
PLEKHM3, ZCCHC7, AP3B2, ITPRID2, LCLAT1, COPS7A, GRM2, AAR2, PGRMC2, CNPY3, WDR74, SF3A2, PLEKHJ1, CDC16, VPS29, RAD9B, HECTD1, GRIA2, ATP5F1E, RNF130, NR1D1, TAF3, LRIF1, CMTR2, TMX3,
CCDC102B, RSL1D1, RANBP2, HEATR5A, CWC25, CRH, CDK5RAP1, ANKRD36C, MED31, C17orf100, RMND5A, NRL, HBQ1, CEP295, MMP24, TSEN54, CASKIN2, DHDDS, PTGES3, GTF3C3, SGTA, PSMD7, POLR2J3, GPR158, FAAP20,
BCL7B, VTA1, NMBR, USP14, KPNA2, NME1-NME2, NME1, MFF, SNRPB, LUC7L, TAF5, POLE4, WDR36, SAYSD1, FBXL17, KANSL3, CTNNB1, SLBP, SPAG4, SLC25A21, PEX3, ADAT2, ZFPM1, VRK2, CNTRL,
C5, XKR4, RPL31, EIF2B3, TIGD1, LOC112694756, GPR78, EIF4E2, EIF3B, WBP2, FUS, CCNC, ABCA3, TRIP4, MED23, PTP4A2, NPDC1, MTF2, PSMD3, PRR3, GNL1, GINS1, TPH2, RNASEH1, ESYT3,
AKAP10, EBAG9, XKR9, LACTB2, TBC1D13, RBM45, NPM1, EXD1, CHP1, USP37, LRRC59, CNOT9, CKLF-CMTM1, CKLF, LRP6, KLF11, STAT3, RIOK2, TEX14, RAD51C, GCFC2, PDE4C, G6PC3, ZNF473, VRK3,
RBM18, PCTP, MRRF, H4C3, EAPP, SOS1, RUNDC3A, RNF227, NUF2, MRPS18C, LDHA, HELQ, ZNF292, NSUN5, TRPC4AP, DCAF11, SF3A3, ZFP1, TRIM44, KAT5, CFDP1, NABP1, DHX40, TCFL5, RSPH3,
NHEJ1, USP4, USP40, NAA20, MRPL58, GID8, DIDO1, IFT38, CKMT1A, ZNF219, PSMD9, NDUFAF1, HPD, SCAF11, MLXIP, MIA2, LRP2BP, COA7, CDK5RAP3, ANKRD37, PHF20, KCNB1, ZC3H6, MOB4, ALKBH2,
NUP62, IL4I1, CCDC107, ATF5, TMEM268, SDR39U1, MRPL45, RPL37A, RNF187, NDUFS3, KBTBD4, CCDC126, GMCL1, COX18, NPRL2, CYB561D2, TBCE, ACSL6, USPL1, TCAIM, NUBP1, HMGB1, COX16, ENOSF1, AKAP11,
PRMT5, POLR3E, GOPC, RIMOC1, ARL6IP1, SRP54, FDXR, FAM227B, DTWD1, RAB5IF, PRDX1, SLC25A10, NOB1, TBC1D19, SRSF5, RBM12, MSL2, LTV1, CPNE1, ATP5MC3, OXA1L, MYH7B, LENG8, GSS, POLR1B,
MRM3, GLOD4, DDX56, C10orf88, RPS3A, RBBP9, NHLRC1, NBPF1, H4C15, H4C14, GPN1, CCDC121, RAD50, MARCHF7, H3C3, ATP5MC2, UBAP2L, DNER, LTAP1, TOB2, RAMAC, NET1, NOP14, NAGK, MRPL3,
GRK4, NOL7, MAP2K2, UFL1, TMEM106B, PNN, HEXIM1, CSTF1, CPPED1, AURKA, DARS1, SNRPB2, SLC30A6, H2BC17, H2AC17, ESD, TMEM169, SERINC3, RIOK1, PECR, FGFBP3, CAGE1, ZSCAN30, SCAND1, GTF2H2C_2,
GTF2H2, SIRT4, ASNSD1, ASDURF, TOMM34, SLC25A3, TRMT61B, TMA16, TBC1D15, SEC23A, RPS15, MRPS18B, ID2, CHEK1, AVPI1, TMEM101, TIPIN, SULT1A1, COPS7B, NGDN, HNF4G, SECISBP2L, HNRNPC, FOXJ3, RPS6,
ACYP2, SLC60A2, KANK1, GDAP1, CISD1, CCDC59, BRMS1L, SRSF1, SAR1B, IMPDH2, TBC1D32, SETD6, NCOA3, EXOSC6, POLR3G, MBLAC2, DHRS4L2, RABGGTA, HEXA, EIF4A3, TMEM14B, MRPS15, MIPOL1, HBS1L, THUMPD1,
GTF2H2C, COMMD1, CITED2, TM9SF1, SUPT7L, SLC4A1AP, G2E3, DHRS2, CBFA2T2, CIMIP6, WWOX, RWDD1, RPS15A, PMS1, ORMDL1, NANP, MRPL17, HDAC4, APMAP, INTS12, GSTCD, SRSF6, PDCD6IP, LDAH, HUS1,
CIAO2B, CES2, ANKEF1, TMEM186, SPATC1L, PMM2, CDCA7, PNPT1, MBIP, BBS5, XPNPEP3, ST13, HPS5, GTF2H1, DCLRE1C, SGF29, PGBD5, IARS1, DHRS4, ANKRD34C, THUMPD3, RRM2B, RPS10-NUDT3, RPS10, IRF9,
IDH3B, CCAR2, RIF1, PCK2, HSPE1-MOB4, HSPE1, HSPD1, GCHFR, EZH1, ATR, ZNFX1, NEU4, MSH5, DNAH14, ATF2, ARL4D, PIK3R3, PHF3, HNRNPF, ACIN1, POLR3B, TRAPPC6B, TMEM230, MPHOSPH10, MCEE,
KIAA1958, DNAJC11, HSDL2-AS1, VPS52, SRSF7, SRP19, SCRT2, RPS18, MRPL21, MRNIP, IGHMBP2, DYRK4, BMS1, SFT2D3, RTEL1, PBLD, NDUFS7, HNRNPH3, EFTUD2, EBPL, DNAAF19, POLDIP3, HMGA1, HERPUD2, FTCDNL1,
SPRYD7, SNF8, SEC14L1, MRPL19, DCP1A, CCDC43, YARS1, SNX17, S100PBP, FAM177A1, EIF2B4, DBP, CNPPD1, C14orf119, PSMD12, EIF3C, BAIAP2, USP47, SNX5, RETSAT, MGME1, MFAP3, FAM114A2, EEA1, SMG8,
OSBPL8, MAD2L1BP, CASC3, TFAM, H1-4, CDC5L, ARSG, WTAP, SOD2, SNAI1, MRPL1, KRI1, CYP20A1, THNSL1, TAF1B, PSMA6, PPP1R3C, MAP3K3, GCA, BLOC1S6, UTP11, FBXO33, ZSCAN26, OPA1, ZNF451,
NMS, ESCO1, ZC3H7A, ZNF23, SNRPD1, SNAP47, RPL15, NKIRAS1, JMJD4, ATP6V1B2, TOMM5, SEZ6, RBM7, KCNH4, CCT4, C11orf71, RGPD8, RGPD5, LMCD1, WDR33, SDHAF4, OLA1, DHX8, AKR1A1, LATS1,
AEBP2, RPL5, OPRM1, KPNB1, DPP8, CWC22, CPNE9, SRSF2, PYGB, MFSD11, LAMTOR5, TIMM21, NSG2, GLS2, FBXO15, TRMO, GOSR2, ARMC1, UNC13A, UGGT1, THOC3, SMPD3, NUCLEOLIN, SPG11, PPIL1,
POLG2, KDM1A, GINS3, EEF1AKMT1, STT3B, RPTOR, NID1, LUC7L3, AGL, TTC6, RPL37, PSMD14, RMP64, FOXA1, EIF3CL, ZNF337, ZCCHC4, SUGP2, PSMF1, ARMC6, MCM6, XPO5, SRRM3, POLH, MRPS7,
MLH1, KDM8, GGA3, EPM2AIP1, CCDC83, ARIH1, ANO10, ABHD5, MRS2, DRAM1, DCAF12, TACO1, SIRT1, KIAA1191, WDR35, SLC3A2, MTERF1, MAPK8, ZER1, UQCC2, PA2G4, ANAPC11, ALYREF, AGBL3, P4HA1,
TSLIG1, RBBP4, MNAT1, DDX11, NCOA7, DDX18, C17orf75, ABCF1, TUBGCP3, S100A8, STARD4, MST1, HAUS4, H2AC19, H2AC18, DUS3L, ARL17B, ARL17A, ANKRD36, TOB1, RRN3, COG7, CDK4, TTC32, SLC35A3,
CHD8, SUMF1, PDHB, NUDT15, MSH2, KDM4C, GFM1, RNMT, MRPL53, MIMS1, NUP153, METTL9, DR1, CABLES1, ZSCAN12, GEMIN2, MOCS3, DPM1, SPMIP6, AGPS, RPH3A, IVD, GALK2, DHX33, REXO5,
PRPF6, PLOD1, NUP205, NARS1, ERI2, TPRKB, SAXO1, RSRC1, RRAGA, KIDINS220, TSLIG3B, CPNE4, CBX1, TUBA1B, TTC28, PSMB10, PGAP2, NT5DC1, NR1H3, LAMP1, KCTD7, HSPA9, CPD, ANAPC1, ACP2,
ZNF335, TPX2, TEFM, SNX6, RPS27L, LRATD2, KIAA1586, CHRNB2, CCNT2, ZNF428, SF3B6, PHF10, PDE7A, GMNN, FAM228B, FAM161B, EFCAB13, COQ6, PEX39, SLC7A5, MDP1, KLHL12, SEC62, NUP50, MTIF2,
GTF3C6, ATG10, ZSCAN9, STX18, SMIM26, SRFBP1, RPL23, PNP, MRPL39, MGA, EXOC2, AHCY, COCH, CERS6, TUFM, TGOLN2, SPTSSA, SH2B1, PLCH2, IPO7, CTXN2, BCL7C, ZCCHC3, RBL1, GOLT1A,
CSE1L, WDR89, TXNDC9, PPP1R3E, GOSR1, FANCD2, EIF5B, ZNF644, TRIM67, GOLIM4, SMC3, SLC6A5, SLC35B3, PSMA5, MLLT1, SLC8A2, RPL10A, NSA2, NFYB, HIBCH, GFM2, ENO1, TTI2, PPAT, PAICS,
DNAJC19, TMEM18, RPL7A, MED22, ZNG1E, ZNG1C, AP3S2, PC, ZNF638, VPS13A, PLS1, FEM1B, TXNDC17, RAB10, KIAA0753, ELOVL3, STOML2, NTSR2, NEK2, ITPR1, FAM237A, ERCC6L2, DPY19L4, CDKN2C, AKR1C1,
TANK, STAT1, SLC16A3, ARHGEF1, UCHL3, SLMAP, IQCB1, EAF2, COMMD6, TTC23L, PSMC3IP, NOL10, MLST8, IST1, FRA10AC1, DDX39B, COPS6, YIF1A, DSN1, COMMD2, AP3S1, RMDN1, RARS1, MAVS, BLOC1S5,
ANAPC10, ABCE1, TUBB4B, TIMM13, RPUSD4, MVK, LIN54, SIRAL1, DYRK3, AARS2, TOX4, TNFRSF21, RNF6, RALGAPA1, RAB2B, OSCP1, NCAPH2, LMF2, H4C2, DNTTIP2, RPL35, ICAM1, HMGCS1, EFHD1, ARPC5L,
IFT70B, TRAPPC12, TRA2B, SAP18, PTDSS1, MTERF3, MRPS23, FTL, C4B_2, C4B, ZC3H8, NUP54, MTX2, PTPN4, PCIF1, MIS18BP1, KIF23, JRKL, GFPT1, FAM8A1, EIF4A1, CRNKL1, CFAP61, CCDC82, ZNF843,
SOX13, EIF1, DNAH7, ACSL3, SPC25, SNRPG, PHOSPHO2, MTHFD1, MED20, M6PR, KLRG1, EIF2S2, COLGALT2, CFAP210, BYSL, APPBP2, ANKRD39, ABCB6, VPS72, TIMM17A, TDP2, SNRPE, NDUFA12, ATIC, ASCC1,
ANAPC16, ACOT13, SNRNP25, POLR3K, ONECUT1, ZKSCAN8, USP42, THAP5, MRPL24, KAT6A, DNAJB9, CNBP, ZNF461, UCKL1, UBOX5, KLHL7, INPP1, GLO1, FASTKD5, TSLIG3A, CUL7, TTI1, THAP7, TBCB, STIP1,
SFT2D2, RPRD1B, POLR2I, NFATC3, INTS6, GSTK1, FASTKD1, DYNLT1, TECR, ROMO1, PSMA1, PPIH, PALB2, NFS1, NAT8, KPNA5, FITM2, DNAJB1, DDX19A, DCTN5, XRN2, THADA, PSMD8, POLR1H, PGBD4
